# negative regulation of natural killer cell activation (GO:0032815)

Organism: Mus musculus
Source: miEAA, GO Annotations indirect mature

microRNAs (19):
- mmu-miR-466d-5p
- mmu-miR-466i-3p
- mmu-miR-329-3p
- mmu-miR-194-5p
- mmu-miR-1964-5p
- mmu-miR-669m-5p
- mmu-miR-1894-5p
- mmu-miR-466i-5p
- mmu-miR-466f-5p
- mmu-miR-669n
- mmu-miR-1199-5p
- mmu-miR-466h-5p
- mmu-miR-362-3p
- mmu-miR-466k
- mmu-miR-592-5p
- mmu-miR-466j
- mmu-miR-466n-5p
- mmu-miR-466m-5p
- mmu-miR-466l-5p
